Set: TG(22:0/22:5(7Z,10Z,13Z,16Z,19Z)/22:4(7Z,10Z,13Z,16Z))
Species: Homo sapiens
Database: Harmonizome dataset HMDB Metabolites of Enzymes
Link: http://www.hmdb.ca/metabolites/HMDB46947
Set type: metabolite
Association: protein-metabolite associations by manual literature curation
Measurement: association by literature curation

Genes (34):
APOA1 APOA4 APOA5 APOB APOC3 APOE CD36 CEL CES1 CETP CPT1A CPT1B CPT2 DGAT1 DGAT2 LIPA LIPC LIPE LIPF LIPG LPL MGLL MOGAT1 MOGAT2 MOGAT3
MTTP P4HB PLB1 PNLIP PNLIPRP1 PNLIPRP2 PNPLA3 PNPLA4 SLC27A1
